Organism: Mus musculus
Source: Mouse Genome Informatics, Mammalian Phenotype annotations of single-gene genotypes

Genes whose perturbation gives this phenotype (3):
- Ascl1 (achaete-scute family bHLH transcription factor 1): Ascl1<tm1And>/Ascl1<tm1And> PMID:15901662
- Lbx1 (ladybird homeobox 1): Lbx1<em1Mwil>/Lbx1<em1Mwil> PMID:34906895
- Tlx3 (T cell leukemia, homeobox 3): Tlx3<tm1Sjk>/Tlx3<tm1Sjk> PMID:12023301

Phenotype: abnormal dorsal interneuron 4 morphology
any structural anomaly of the dorsal interneurons that are GABAergic, project ipsilaterally, are somatosensory associative, migrate to the deep dorsal horn, and are characterized by expression of Msx1, Ascl1, Gsh1, Gsh2, Lbx1, Pax2, Lhx1, Lhx5, and Ptf1a
Identifier: MP:0021095
Synonyms: abnormal dI4 morphology
Parent terms: is a abnormal dorsal interneuron morphology
